crus commune
Mus musculus, Alliance of Genome Resources curated wild-type expression

Identifier: EMAPA:17818
Parent terms: part of utricle
Aspect: anatomical structure

Genes expressed here (7):
- Fbxo25 (F-box protein 25): (TS22, RNA in situ) PMID:16278047
- Esrra (estrogen related receptor, alpha): (TS21, RNA in situ) PMID:9256346
- Pax2 (paired box 2): (TS21, immunohistochemistry) PMID:11793341
- Dlx5 (distal-less homeobox 5): (TS21, knock-in reporter) PMID:12142028
- Aldh1a1 (aldehyde dehydrogenase family 1, subfamily A1): (TS22, RNA in situ) PMID:16615129; (TS26, RNA in situ) PMID:15161092; 1 more
- Gata2 (GATA binding protein 2): (TS26, immunohistochemistry) PMID:20652952
- Lmx1a (LIM homeobox transcription factor 1 alpha): (TS23, RNA in situ) PMID:19540218
